Organism: Homo sapiens
Source: Enrichr library PheWeb 2019
Set type: genes mapped to variants associated with a trait
Resource: http://pheweb.sph.umich.edu/

Genes (18):
- AC131097.4
- BHLHE22 (basic helix-loop-helix family member e22)
- EPHA3 (EPH receptor A3)
- FOXF2 (forkhead box F2)
- HMGCS2 (3-hydroxy-3-methylglutaryl-CoA synthase 2)
- ITIH5 (inter-alpha-trypsin inhibitor heavy chain 5)
- LPCAT1 (lysophosphatidylcholine acyltransferase 1)
- MCPH1 (microcephalin 1)
- MCTP2 (multiple C2 and transmembrane domain containing 2)
- MGMT (O-6-methylguanine-DNA methyltransferase)
- MRPL36 (mitochondrial ribosomal protein L36)
- MYCL (MYCL proto-oncogene, bHLH transcription factor)
- NUP35 (nucleoporin 35)
- NXPH1 (neurexophilin 1)
- SLC67A1 (solute carrier family 67 member 1)
- SLC67A1-AS (SLC67A1 antisense RNA)
- SSTR1 (somatostatin receptor 1)
- YTHDF3 (YTH N6-methyladenosine RNA binding protein F3)

Set: Hereditary and idiopathic peripheral neuropathy
